microRNA set: radial glia-guided pyramidal neuron migration (GO:0140650)
Species: Mus musculus
Database: miEAA, GO Annotations indirect mature

microRNAs (13):
mmu-miR-136-5p, mmu-miR-15a-5p, mmu-miR-181a-5p, mmu-miR-200a-3p, mmu-miR-200b-3p, mmu-miR-26a-5p, mmu-miR-301b-3p, mmu-miR-425-5p, mmu-miR-466a-3p, mmu-miR-466d-3p, mmu-miR-541-5p, mmu-miR-758-3p, mmu-miR-7b-5p
